retinitis pigmentosa 26
Homo sapiens, Rat Genome Database disease ontology annotations

A retinitis pigmentosa that has material basis in mutation in the CERKL gene on chromosome 2q31.

Identifier: DOID:0110368
Synonyms: CERKL-RELATED DISORDER; CERKL-RELATED DISORDERS; RETINITIS PIGMENTOSA TYPE 26; RP26
Parent terms: is a autosomal recessive disease; is a retinitis pigmentosa
Evidence codes: EXP inferred from experiment; IAGP association of genotype and phenotype; ISS sequence or structural similarity

Genes annotated directly (1):
- CERKL (CERK like autophagy regulator): EXP from CTD; IAGP from ClinVar; IAGP from OMIM; 9 more
